Gene list: Epidermolysis bullosa simplex due to exophilin 5 deficiency ORPHA:412189
Species: Homo sapiens
Database: Enrichr library Orphanet Augmented 2021
Set type: genes associated with a disease
Resource: http://www.orphadata.org/

Genes (101):
- A2ML1 (alpha-2-macroglobulin like 1)
- ACTR3C (actin related protein 3C)
- ADAMTSL3 (ADAMTS like 3)
- ADGRF1 (adhesion G protein-coupled receptor F1)
- ARHGAP8 (Rho GTPase activating protein 8)
- ARHGEF38 (Rho guanine nucleotide exchange factor 38)
- ATP10B (ATPase phospholipid transporting 10B (putative))
- BARX2 (BARX homeobox 2)
- BICDL2 (BICD family like cargo adaptor 2)
- BSPRY (B-box and SPRY domain containing)
- C1orf210 (chromosome 1 open reading frame 210)
- C6orf132 (chromosome 6 open reading frame 132)
- CCDC125 (coiled-coil domain containing 125)
- CCDC186 (coiled-coil domain containing 186)
- CDH1 (cadherin 1)
- CFAP69 (cilia and flagella associated protein 69)
- CGN (cingulin)
- CHMP4C (charged multivesicular body protein 4C)
- CLDN4 (claudin 4)
- CYP3A5 (cytochrome P450 family 3 subfamily A member 5)
- DENND2C (DENN domain containing 2C)
- DUOX1 (dual oxidase 1)
- EHF (ETS homologous factor)
- ELF3 (E74 like ETS transcription factor 3)
- ELF5 (E74 like ETS transcription factor 5)
- EMP2 (epithelial membrane protein 2)
- ERBB3 (erb-b2 receptor tyrosine kinase 3)
- ESRP1 (epithelial splicing regulatory protein 1)
- ESRP2 (epithelial splicing regulatory protein 2)
- EXPH5 (exophilin 5)
- FHIP1A (FHF complex subunit HOOK interacting protein 1A)
- FRK (fyn related Src family tyrosine kinase)
- FUT2 (fucosyltransferase 2 (H blood group))
- GAN (gigaxonin)
- GGT6 (gamma-glutamyltransferase 6)
- GK5 (glycerol kinase 5)
- GRHL1 (grainyhead like transcription factor 1)
- GRHL2 (grainyhead like transcription factor 2)
- GSTO2 (glutathione S-transferase omega 2)
- HOOK1 (hook microtubule tethering protein 1)
- IRF6 (interferon regulatory factor 6)
- IYD (iodotyrosine deiodinase)
- KIAA1328 (KIAA1328)
- KLK10 (kallikrein related peptidase 10)
- KLK11 (kallikrein related peptidase 11)
- KRT15 (keratin 15)
- LCLAT1 (lysocardiolipin acyltransferase 1)
- LIPH (lipase H)
- MAB21L4 (mab-21 like 4)
- MACC1 (MET transcriptional regulator MACC1)
- MAL2 (mal, T cell differentiation protein 2)
- MAP3K13 (mitogen-activated protein kinase kinase kinase 13)
- MARVELD2 (MARVEL domain containing 2)
- MARVELD3 (MARVEL domain containing 3)
- MIPOL1 (mirror-image polydactyly 1)
- MUC15 (mucin 15, cell surface associated)
- MYO5B (myosin VB)
- MYO5C (myosin VC)
- NECTIN4 (nectin cell adhesion molecule 4)
- NEK5 (NIMA related kinase 5)
- NIPAL1 (NIPA like domain containing 1)
- NWD1 (NACHT and WD repeat domain containing 1)
- OCLN (occludin)
- OVOL2 (ovo like zinc finger 2)
- PARD6B (par-6 family cell polarity regulator beta)
- PATJ (PATJ crumbs cell polarity complex component)
- PLPP2 (phospholipid phosphatase 2)
- POF1B (POF1B actin binding protein)
- POU2F3 (POU class 2 homeobox 3)
- PROM2 (prominin 2)
- PRRG4 (proline rich and Gla domain 4)
- PRSS8 (serine protease 8)
- PTPN3 (protein tyrosine phosphatase non-receptor type 3)
- RASEF (RAS and EF-hand domain containing)
- RASSF6 (Ras association domain family member 6)
- RNF223 (ring finger protein 223)
- RPAP2 (RNA polymerase II associated protein 2)
- SACK1B (scaffolding CK1 anchoring protein B)
- SACK1F (scaffolding CK1 anchoring protein F)
- SAMD12 (sterile alpha motif domain containing 12)
- SCIN (scinderin)
- SCNN1A (sodium channel epithelial 1 subunit alpha)
- SLC35A3 (solute carrier family 35 member A3)
- SPATA6L (spermatogenesis associated 6 like)
- SPTLC3 (serine palmitoyltransferase long chain base subunit 3)
- STX19 (syntaxin 19)
- TBC1D8B (TBC1 domain family member 8B)
- TFCP2L1 (transcription factor CP2 like 1)
- TMC4 (transmembrane channel like 4)
- TMEM184A (transmembrane protein 184A)
- TMPRSS2 (transmembrane serine protease 2)
- TMPRSS4 (transmembrane serine protease 4)
- TNS4 (tensin 4)
- TOR1AIP2 (torsin 1A interacting protein 2)
- TPD52L1 (TPD52 like 1)
- TRIM29 (tripartite motif containing 29)
- TTC6 (tetratricopeptide repeat domain 6)
- VWA2 (von Willebrand factor A domain containing 2)
- ZNF440 (zinc finger protein 440)
- ZNF562 (zinc finger protein 562)
- ZNF750 (zinc finger protein 750)
